Organism: Homo sapiens
Source: DIANA-TarBase v9 (part 2 of 2)

Targets supported by HITS-CLIP, PAR-CLIP, continued:
PPP1R12A, PPP1R9B, PPP2CA, PPP2CB, PPP2R2C, PPP2R5C, PPP4R1, PPP4R2, PPP4R3A, PPP6C, PPP6R3, PPTC7, PRC1, PRDM2, PRELID3B, PRIM2, PRKACA, PRKCE, PRKDC, PRMT2IP, PROSER1, PRPF38A, PRPF40A, PRR14L, PRRC2A,
PRRC2C, PRXL2A, PSAP, PSD3, PSMA6, PSMB1, PSMB4, PSMD1, PSMD10, PSMD11, PSMD14, PSMD2, PSME3, PTDSS1, PTEN, PTGES3, PTK2, PTPN3, PTPRF, PTPRJ, PTTG2, PUM1, PUM2, PURB, PXDC1,
PYCR2, R3HDM4, RAB10, RAB11FIP1, RAB21, RAB22A, RAB3GAP2, RAB3IP, RAB5B, RAB7A, RAB8B, RABL6, RACGAP1, RAD21, RAD23A, RAD50, RAI1, RALGAPB, RALGPS2, RAN, RANGAP1, RAP1A, RAP2B, RARA, RASA1,
RAVER1, RBM12, RBM14, RBM15B, RBM20, RBM28, RBM3, RBM42, RBM4B, RC3H1, RC3H2, RCN2, REL, RELA, RELN, REPIN1, RER1, RESF1, REV3L, REXO1, RFC5, RFX1, RGCC, RGMA, RGP1,
RHOA, RHOT1, RHOU, RICTOR, RIF1, RIMOC1, RING1, RMDN1, RNF10, RNF103, RNF11, RNF114, RNF121, RNF138, RNF145, RNF166, RNF185, RNF19A, RO60, RORA, RPAIN, RPGR, RPL36, RPP14, RPP30,
RPS3, RPS6KA4, RPS6KC1, RREB1, RRM1, RRM2B, RSBN1, RSL1D1, RSRC2, RYBP, S100A6, SACK1H, SACM1L, SAMD1, SAMD4B, SAMD8, SAMTOR, SAR1A, SAR1B, SBNO1, SCAF11, SCAMP2, SCML1, SCOC, SCP2,
SCRN1, SDC2, SDE2, SEC14L1, SEC16A, SEC22C, SEC23B, SEC24D, SEC31A, SEL1L, SELENOF, SELENON, SEMA3C, SEMA6A, SENP1, SENP3, SENP5, SEPHS2, SEPTIN2, SEPTIN3, SERINC1, SERINC3, SESN3, SETD3, SETDB1,
SF3B2, SF3B3, SFXN1, SFXN2, SH2B3, SH3BP4, SHC1, SHOC2, SHROOM3, SIAH1, SIN3A, SIPA1L1, SKIL, SLC10A7, SLC15A4, SLC16A1, SLC16A3, SLC16A6, SLC16A9, SLC25A17, SLC25A30, SLC25A36, SLC25A5, SLC26A11, SLC30A1,
SLC30A7, SLC35F2, SLC38A1, SLC39A14, SLC44A2, SLC44A5, SLC50A1, SLC5A3, SLC6A13, SLC6A7, SLC71A1, SLC71A2, SLX4, SMAD4, SMAD5, SMAD7, SMAP1, SMARCC2, SMARCD1, SMC3, SMG1, SMG5, SMG8, SMIM13, SMIM14,
SMIM15, SMNDC1, SND1, SNPH, SNRNP200, SNX19, SNX27, SNX3, SNX33, SNX5, SOAT1, SOCS4, SOCS7, SON, SOS2, SOWAHC, SPECC1L, SPIN1, SPOPL, SPPL3, SPRED1, SPRY4, SPTAN1, SPTBN1, SPTLC2,
SPTSSA, SREBF2, SRI, SRPK1, SRPRA, SRRT, SRSF11, SRSF2, SRSF7, SSH2, ST3GAL1, STARD3NL, STARD4, STAT3, STAT6, STAU1, STIM2, STK40, STMN1, STRADA, STX12, STX1A, SUCO, SUDS3, SUGT1,
SUN1, SURF4, SWAP70, SYNE2, SYNGAP1, TAF10, TAF1C, TANC2, TANK, TAOK1, TAP2, TARDBP, TASOR2, TBC1D15, TBC1D24, TBL1X, TBL1XR1, TBX3, TCERG1, TCF20, TCF4, TDP1, TEAD1, TENM2, TENT4A,
TENT4B, TEX2, TFAM, TFE3, TFG, TGFBR1, TGFBR3, TGFBRAP1, THRAP3, THUMPD1, THUMPD3, TIFA, TIMM23, TIMP1, TIPARP, TJAP1, TLCD1, TLCD4, TLE4, TLNRD1, TMC6, TMED7, TMEM126B, TMEM127, TMEM161A,
TMEM167B, TMEM181, TMEM209, TMEM256, TMEM267, TMEM33, TMEM41B, TMEM50B, TMOD3, TMPO, TMPPE, TMT1A, TMTC2, TNFAIP3, TNFRSF19, TNIP1, TNPO3, TNRC6B, TNRC6C, TOB1, TOMM20, TOP2B, TOP3A, TOR1AIP2, TP53BP1,
TP53INP1, TP53INP2, TPD52L2, TPM4, TPRA1, TPX2, TRA2B, TRAF4, TRAF6, TRAF7, TRAK2, TRIM23, TRIM24, TRIM27, TRIM35, TRIM66, TRIO, TRIP11, TRIR, TRMT10A, TRMT10C, TRMT112, TRRAP, TRUB1, TSHZ1,
TSPAN3, TSPYL1, TSR1, TTBK2, TTI1, TUBA1A, TUBB, TUT1, TXLNA, TXNDC11, TXNDC5, TXNL1, TXNRD1, UBA52, UBAP1, UBAP2, UBAP2L, UBE2D1, UBE2G1, UBE2H, UBE2I, UBE2O, UBE2Z, UBE4B, UBFD1,
UBQLN1, UBR3, UBR5, UBR7, UBXN2B, UBXN7, UCP2, UFL1, UFSP2, UGCG, UHMK1, UMPS, UNC13A, UQCRC2, URB2, URGCP, USF2, USP10, USP11, USP12, USP14, USP25, USP31, USP32, USP33,
USP37, USP38, USP46, USP54, USP6NL, USP8, UTP11, UTP20, VAMP2, VANGL1, VARS2, VASH2, VCAN, VCPIP1, VEZT, VHL, VIM, VKORC1L1, VMA21, VMP1, VPS37B, VPS54, WARS1, WARS2, WASF2,
WBP11, WDFY2, WDR1, WDR36, WDR83OS, WDR89, WDTC1, WEE1, WIPF2, WRNIP1, WSB1, WSB2, WWC1, WWTR1, XIAP, XPO1, XPO4, XPO7, XRCC5, XRN2, YIPF5, YLPM1, YTHDC1, YWHAB, YWHAQ,
YWHAZ, ZBTB1, ZBTB18, ZBTB20, ZBTB33, ZBTB4, ZBTB41, ZBTB44, ZBTB6, ZBTB7A, ZC3H4, ZC3H7A, ZC3HAV1L, ZC3HC1, ZCCHC10, ZDHHC23, ZDHHC6, ZFAND5, ZFHX2, ZFHX3, ZFHX4, ZFP36L2, ZFYVE16, ZFYVE26, ZMIZ2,
ZMYM2, ZMYND19, ZNF106, ZNF138, ZNF141, ZNF146, ZNF148, ZNF207, ZNF226, ZNF24, ZNF275, ZNF280B, ZNF280C, ZNF281, ZNF335, ZNF362, ZNF460, ZNF462, ZNF534, ZNF609, ZNF618, ZNF624, ZNF638, ZNF652, ZNF654,
ZNF805, ZNF830, ZNF92, ZRANB2, ZSWIM8

Targets supported by HITS-CLIP, PAR-CLIP, qCLASH (371):
ABCA2, ACACA, ACBD3, ACOT7, ADNP, AGAP1, AGFG1, AGO2, ANGEL1, ANKHD1-EIF4EBP3, ANKRD17, ANKRD40, ANKRD50, ANKRD52, ANO6, ANP32B, ANXA5, AP2A1, APEH, ARHGAP32, ARL4A, ARL6IP1, ARL8B, ARPC4, ARPP19,
ARRDC3, ASXL2, ATG9A, ATL2, ATMIN, ATP11A, ATP1B3, ATP2A2, ATP6V0D1, ATP6V0E1, ATXN2L, ATXN7L3B, AXL, B4GALT5, BAZ2A, BDP1, BHLHE40, BIRC6, BRWD3, BTBD1, BTG2, C21orf91, C6orf136, CALM3, CAMSAP2,
CAMTA2, CAND1, CAPNS1, CAV1, CBX6, CCND1, CCNT2, CCT2, CD164, CD44, CDC50A, CDCP1, CDK16, CDK6, CDS2, CEBPD, CERS6, CHD4, CIC, CKAP2, CLTC, CMIP, CNIH1, COPA, COPS2,
CPSF6, CPSF7, CREBBP, CRKL, CRTC3, CTDNEP1, DAZAP1, DCAF11, DCBLD2, DCTN5, DDB2, DDX21, DGCR2, DIAPH1, DLG1, DSP, DST, DUSP1, DUSP4, DUSP7, DYNC1H1, E2F4, EAF1, ECPAS, EEF2,
EHMT1, EIF2A, EIF3I, EIF4A2, EIF4G1, EIF4G2, EMC1, EMC7, EP300, EPHA2, ERN1, ERO1A, F11R, FAM171A1, FBXW5, FEM1B, FJX1, FLNA, FLNB, FMNL3, FOXK1, FOXRED1, FTL, GALNT2, GAN,
GLYR1, GNAI2, GNS, GPI, GXYLT1, HACD3, HCFC1, HECTD1, HERC2, HIF1A, HIPK2, HM13, HOXA10, HSP90AB1, HSPA8, IGF2BP3, IGF2R, ILRUN, IRS1, IRS2, ITGA2, JMY, KHSRP, KMT2A, KMT2D,
KPNA6, LAMP2, LAPTM4A, LDB1, LMAN1, LMLN, LMNB2, LRATD2, MANBA, MAP1B, MAP3K3, MAPK1, MAPK8IP3, MAPKAPK5, MARS1, MAT2A, MAZ, MBD2, MBD6, MED13, MED13L, MED15, MGST2, MID1IP1, MIDN,
MIER3, MKI67, MLLT1, MMD, MMS22L, MOB1A, MOCOS, MORC3, MRFAP1, MT-ND4, MT-ND4L, MTA2, MTCL2, MYC, MYO5A, MYOF, NCAPD2, NCDN, NDUFA9, NF1, NFAT5, NFIC, NHS, NOTCH2, NPAT,
NRDC, NSD1, NUCKS1, NUFIP2, NUP153, NUP214, OAZ2, OSTC, PANK3, PBX3, PCNX1, PDIA5, PDSS1, PEX26, PHC3, PLCG1, PODXL, POU2F1, PPAN-P2RY11, PPDPF, PPP1R15B, PPT1, PRDM4, PRKAR2A, PRPF6,
PRPF8, PRPS1, PRR36, PSMD3, PSME4, PTBP2, PTBP3, PTGFRN, PTPN12, PTPRK, PXN, QKI, QSER1, RAB35, RAB8A, RAC1, RAD23B, RANBP2, RAPGEF2, RASAL2, RBBP6, RBFOX2, RBM33, RBM39, RBMS2,
RCC2, RCOR1, RETREG3, RGPD5, RHOBTB3, RIT1, RNF157, RNF213, RNPS1, RPL5, RPLP0, RPLP1, RPRD2, RRP1B, RSF1, RTN3, SART3, SBF2, SCAMP3, SCD, SCO1, SDC4, SDHC, SEC24A, SEC24C,
SEC61A1, SECISBP2L, SETD1B, SF3A1, SFT2D2, SH3GL1, SIK1, SIK2, SKI, SLC12A2, SLC20A1, SLC25A3, SLC38A2, SLC6A8, SLC7A5, SMARCAD1, SMARCD2, SMCHD1, SMPD4, SNTB2, SNU13, SNX30, SOX9, SP1, SP4,
SPAG5, SPIRE1, SREBF1, SREK1, SRRM2, STIP1, STK4, SWSAP1, SYDE1, TADA1, TAOK2, TET3, TGM2, TGOLN2, THBS1, TIMM10B, TJP1, TK1, TMEM43, TMEM87A, TNFRSF1A, TNPO1, TNPO2, TNRC18, TNS3,
TOP1, TOP2A, TPR, TRAM1, TRAP1, TRAPPC1, TRAPPC14, TRAPPC8, TRIAP1, TRIB1, TRIP13, TSC22D2, TTC17, TTYH3, TUBA1B, TUBB4B, TULP4, TXNIP, TYMS, UBR4, UGGT1, USP22, USP5, VEZF1, VPS35,
VTA1, WDFY1, WDR11, WNK1, XBP1, XPO6, XRCC6, YOD1, YTHDF2, YWHAE, YWHAG, YWHAH, ZBED6, ZBTB10, ZCCHC3, ZFAND3, ZFP36L1, ZFP91, ZMYM3, ZNF107, ZYX

Targets supported by HITS-CLIP, qCLASH (249):
DUS4L-BCAP29, MT2A, REEP3, DYNC2I1, NAV2, LPCAT4, NIT2, ADCY3, EIF4EBP2, LRPPRC, CARM1, RASA2, EFCAB14, ATP6V1G2-DDX39B, VIRMA, NXN, ENSG00000259522, NPLOC4, EFNA5, ZFR, MAML1, SYNE1, ATP6V0C, UTRN, ATP1A1,
MINDY3, SRSF4, BMS1, TMEM120A, CBLL1, TBC1D22B, ENSG00000288550, LMNB1, CHD1, SRF, COIL, MON2, SLC25A16, FOSL2, SIAH2, EPG5, MAP3K5, NFIA, TMEM135, CBL, ENSG00000271741, MAP3K1, FKBP9, EIF3K, EIF4B,
DYSF, UQCC2, RPL13A, NAA16, RBM34, MED19, SNX17, ENSG00000264058, ZDHHC18, RAB1B, GPATCH8, SAT1, IDE, TUBB2A, MYCBP2, ENTPD7, PLCG2, FSTL1, PICALM, MAN2A1, KIF13A, PPME1, ROCK2, LAMP1, F2RL1,
BAZ1A, MNT, SRRM1, ARHGAP28, EFR3A, UBN2, VPS36, PAN3, QARS1, ITPRIPL2, HDAC1, PTPRM, RTL6, SLC7A11, IRAK1, CAPZA1, FOXK2, EPHB4, ATE1, DUSP5, FN1, TMEM106B, PPM1E, TRPC4AP, RPS6,
XRN1, CCDC88A, TOGARAM1, FANCD2, BTAF1, TSPAN13, RBM27, IRF2BP2, CCDC86, IPO9, NCBP3, ZNRF3, ARHGAP23, ENSG00000260272, STRN4, LAMC1, PCF11, GSPT1, CLIC4, KATNB1, CMTM4, KIFC1, CNKSR2, SRGAP1, PPP1R3C,
AGTPBP1, BSDC1, SLC1A4, UBQLN4, FAM120A, OXSR1, COG2, ASB13, MMS19, ENC1, SCFD2, ATXN7L1, FBXL20, SRP68, SLC35F5, GGA2, UBA2, YAP1, RAB6A, ATP2A3, CCT4, ATP9A, ZNF451, UBXN4, ULK1,
POLR2C, ARID2, PATL1, PABPC1, SPINT1, XPC, NR6A1, FMN2, CARMIL1, NUP133, CCDC80, DYRK2, FKBP4, PHF12, PRDX6, RPS6KA3, VPS13D, SRGN, EPRS1, SLC2A4RG, NKTR, YIPF6, SKP2, DHX36, GSR,
TBC1D25, KDM2A, SUPT16H, VAT1, TOM1L2, SYS1-DBNDD2, ENSG00000268173, XPO5, LAMA5, HSPB1, TMEM131, INTS5, GOLGA2, VPS39, SETD2, PORCN, EML4, PLK2, ENSG00000259529, GPR157, TUBGCP4, RMND5A, GARNL3, GPHN, RAP2C,
CCDC117, VPS13B, CDC23, ZFTA, GFPT1, ALDH1A3, MINDY2, TBC1D9, MKRN2, BMP2K, ZSWIM6, ELL2, PCDH1, SYPL1, PITPNB, DDHD1, JUNB, THOC2, AQP1, ITPR3, PTPRO, PCDHGA10, USP34, TRPM7, PYGB,
TNFRSF21, DHCR24, DNMT1, FMC1-LUC7L2, PHF1, RPRD1A, ANKHD1, REEP5, SLC19A2, SLC25A13, MLLT6, ARHGEF12, ZBTB37, KCTD10, ANKRD33B, TMEM59, CCNC, SLCO3A1, RIC1, NBAS, YTHDC2, ITPRID2, ACSS2, CDC27

Targets supported by PAR-CLIP (1373):
AARS1, ABCA12, ABCC12, ABCC2, ABCC3, ABCG1, ABHD11, ABHD12, ABHD14B, ABHD17B, ABHD17C, ABITRAM, ABLIM1, ABRA, ABRAXAS2, ABTB3, ACOX1, ACTG1, ACTR6, ACVR1C, ADAM19, ADAMTS18, ADCY6, ADD3, ADGRB2,
ADGRG6, ADM, ADO, ADORA2B, ADPRHL1, AFDN, AHNAK, AHRR, AIG1, AJM1, AK2, AKAP1, AKAP8, AKAP8L, AKR7A2, AKT1S1, ALG1, ALG11, ALPK3, AMMECR1, AMPD2, AMZ2, ANGEL2, ANKAR, ANKLE2,
ANKS6, ANO5, ANO8, ANXA7, AOC2, AOC3, AP1S3, APAF1, APMAP, APOL6, APTX, AQP3, AR, ARB2A, ARF5, ARFGEF1, ARHGAP1, ARHGAP19, ARHGAP31, ARHGAP6, ARHGEF18, ARHGEF2, ARHGEF26, ARID4B, ARL8A,
ARMC1, ARPIN, ASB5, ASF1A, ASNSD1, ASPH, ASPM, ASS1, ASZ1, ATF5, ATF7, ATG101, ATG2B, ATG4A, ATG4D, ATOSA, ATP13A2, ATP1A3, ATP5IF1, ATP7B, ATPAF2, ATXN2, ATXN7-1, AZI2, AZIN1,
B3GNT3, B4GALNT1, B4GALNT3, B4GALT1, B4GALT2, B4GAT1, BACE2, BACH1, BAG3, BAHCC1, BAIAP2L1, BARHL1, BBC3, BBLN, BCCIP, BCDIN3D, BCL2L12, BCL7A, BCL9, BCL9L, BCLAF1, BCLAF3, BECN2, BIRC2, BIRC3,
BIVM-ERCC5, BLCAP, BLNK, BLTP3A, BMP1, BMP2, BMP3, BMP7, BOP1, BRD10, BRD4, BRIX1, BRK1, BSCL2, BSG, BTBD10, BTN2A1, BTN2A2, C12orf76, C19orf44, C1orf174, C1orf52, C1QBP, C1RL, C2CD2L,
C2orf66, C2orf68, C4orf50, C6orf120, C6orf62, CACNB3, CALML4, CALR, CAPG, CAPN15, CAPRIN2, CAPZB, CARF, CASP7, CBLB, CBX2, CBX8, CC2D1B, CCAR2, CCDC14, CCDC28A, CCDC85C, CCM2, CCN1, CCNB1,
CCND3, CCNF, CCNG1, CCR6, CD109, CD226, CD274, CD4, CD70, CD74, CD83, CD9, CDC20, CDC5L, CDCA3, CDK2, CDKL5, CDKN1B, CDKN2A, CDR2, CEACAM19, CEBPZOS, CELF2, CEP128, CERT1,
CES3, CFAP54, CGGBP1, CHAMP1, CHCHD1, CHD3, CHEK1, CHFR, CHKB, CHMP1A, CHP1, CHST12, CHST15, CHTOP, CIAPIN1, CIMAP1D, CIZ1, CLDN12, CLDN15, CLDN7, CLIP1, CLIP2, CLN6, CLP1, CLSPN,
CMTM6, CNKSR3, CNOT12, CNOT3, COA1, COG8, COMMD10, COP1, COPS3, COPS7B, COPZ1, CORO1A, COTL1, COX4I1, CPM, CPSF4, CPT2, CREG1, CRK, CRTAP, CSNK1E, CSNK1G2, CSRP1, CTDSP1, CTDSP2,
CTDSPL, CTNNA1, CTSD, CTSF, CTTN, CUL3, CUTC, CUX1, CXADR, CXCL5, CYB561D1, CYB5R1, CYBC1, CYRIB, CYSTM1, CYTH3, DALRD3, DCAF12L2, DCAF15, DCAF7, DCDC1, DCHS1, DCTPP1, DDX47, DDX56,
DDX59, DEDD2, DEF8, DEGS1, DENND2D, DENND4B, DENND4C, DFFA, DGAT2L6, DGKH, DHCR7, DHX30, DIAPH3, DISC1, DLD, DLST, DMAC2, DMC1, DMTN, DNA2, DNAAF5, DNAJC22, DNMBP, DNMT3A, DOCK10,
DOK3, DPY19L4, DRC4, DRG1, DSG2, DTWD1, DUS3L, DUSP22, DUSP3, DUSP6, DUSP8, DYNLT1, EDC3, EDC4, EEF1D, EEIG2, EFHD2, EFL1, EFNA4, EHF, EID2, EIF2AK2, EIF4H, ELF1, ELK1,
ELOF1, ENPP4, ENSG00000173867, ENSG00000282988, ENTPD2, ENTPD4, EPCAM, EPHX1, EPOP, ERGIC3, ERLIN1, ERP29, ERRFI1, ESD, ESPL1, ETV3, ETV4, EXD2, EXOC7, EXOG, EXOSC6, EXPH5, EYA4, F8A3, FAAP20,
FADS2, FAM111B, FAM120B, FAM131A, FAM168B, FAM177A1, FAM217B, FAM241A, FAM76B, FAN1, FARP2, FAS, FBXL19, FBXO32, FBXO41, FGD1, FGF2, FGFR3, FHDC1, FHIP1A, FHIP1B, FHIP2A, FHL1, FNBP1, FNTB,
FOXE3, FOXJ2, FOXO4, FREM3, FRMD3, FSBP, FSTL3, FUCA1, FUT4, FXR1, FXR2, FYCO1, FYRD1, FZD1, FZD7, G6PD, GAB3, GABRQ, GAL3ST1, GALNT3, GALNTL6, GANAB, GATA1, GATA3, GATAD2B,
GBA2, GCNT2, GDAP1, GDAP2, GDI2, GEMIN4, GET1, GFOD2, GGA1, GGH, GID4, GIGYF1, GINM1, GIT2, GLCE, GLE1, GLOD4, GMCL1, GMNN, GNA11, GNG7, GNL3L, GNPDA1, GNPDA2, GOSR2,
GPAM, GPC2, GPR107, GPR15, GPR153, GPR37, GPSM2, GRAMD4, GRHL2, GRK4, GRK5, GRK6, GRPEL1, GSDME, GSTM3, GTF3C2, GTPBP2, GTPBP3, H2BC21, H3C11, H3C12, H4C1, H4C16, H4C8, HADHA,
HARS2, HAS3, HAUS6, HBEGF, HBS1L, HCFC2, HDAC7, HDGF, HDGFL2, HDHD2, HEATR6, HEBP1, HEBP2, HEYL, HIC2, HINFP, HLA-DMA, HLA-DRB1, HMCES, HMG20A, HMSD, HNF1B, HNRNPA1, HNRNPLL, HNRNPR,
HNRNPU, HOXA6, HOXB8, HPS4, HRK, HSPA12B, HSPA5, HYCC1, ICAM5, ICE2, ID3, IDH1, IFIT2, IFNLR1, IFT38, IFT57, IGF2BP1, IGFLR1, IKZF2, IKZF3, IL20, IL21R, ILDR2, ILF3, IMPA2,
IMPDH2, INCENP, ING5, INTS15, INTS6L, IPO4, IQGAP3, IRF1, IRF2, IRF2BPL, IRF4, IRF9, IRGQ, ISCU, ISG20L2, IST1, ISY1, ITGA3, ITGA4, ITGAV, ITGB1, ITPKC, JAK3, JCAD, JMJD4,
JMJD6, JPH1, JUP, KANSL2, KAT6A, KATNA1, KCNG3, KCNH5, KCNN4, KCTD2, KDELR1, KHNYN, KIAA0040, KIAA1958, KIF20A, KIF24, KIFBP, KIRREL1, KLC1, KLF13, KLF3, KLHL12, KLHL14, KLHL24, KLHL28,
KMT5A, KREMEN1, KRT8, KRT80, KXD1, LAMTOR1, LANCL1, LAPTM4B, LARGE1, LARGE2, LDHA, LDLRAD3, LEMD2, LENG8, LGSN, LHFPL2, LIMK2, LIPA, LLPH, LMAN2L, LMBR1L, LMNA, LMX1B, LPIN2, LRFN4,
LRIF1, LRP6, LRRC42, LRRC75A, LRRC8B, LTBP3, LYN, MACO1, MAD2L1, MAGEA12, MAGI3, MAN2B2, MANBAL, MAP3K2, MAP3K4, MAPKBP1, MARCHF5, MAST2, MAU2, MAX, MBD1, MBD3, MBIP, MBP, MCM9,
MCMBP, MCOLN2, MCUR1, MDM4, MED20, MED21, MED22, MED8, MEF2B, MEF2D, MEPCE, METRN, METTL21A, METTL22, METTL23, MEX3C, MEX3D, MFAP3, MFN2, MGAT1, MGST1, MICAL3, MICALL2, MICB, MICU2,
MIDEAS, MINAR1, MINPP1, MIX23, MLF1, MLH3, MLST8, MLX, MMAB, MMGT1, MMP24OS, MOB1B, MOB3A, MOSMO, MPHOSPH10, MPZ, MRM1, MROH6, MRPL10, MRPL11, MRPL19, MRPL28, MRPL35, MRPL38, MRPL4,
MRPL43, MRPL44, MRPL49, MRPL57, MRPS16, MRPS21, MS4A1, MSC, MSMO1, MSX1, MT-ND6, MTAP, MTARC2, MTERF1, MTERF3, MTFMT, MTHFD1, MTMR12, MTMR3, MTNAP1, MXD1, MXD4, MYBL2, MYCBP, MYDGF,
MYL6, MYLIP, MYO1E, MYSM1, N4BP1, N4BP2L2, NAA10, NAA60, NAB2, NACA, NACC1, NACC2, NALF2, NAPG, NARS2, NCAPH, NCKAP1L, NCSTN, NDC1, NDE1, NDRG1, NDST1, NDUFA10, NDUFA11, NDUFAB1,
NDUFB4, NDUFB9, NDUFC2, NDUFS2, NDUFS3, NECTIN1, NEK3, NEK4, NFS1, NGLY1, NGRN, NIFK, NIP7, NKIRAS2, NLGN2, NLRP2, NLRP4, NME1, NMI, NOA1, NOC2L, NOL10, NOS1, NOSIP, NOTCH1,
NOTUM, NPHP4, NPNT, NPTN, NR1D1, NSMCE3, NSUN4, NSUN5, NUB1, NUCLEOLIN, NUDCD1, NUDT16, NUDT19, NUDT5, NUP188, NUP54, NUP88, NUTF2, OCIAD2, ODF2, ODR4, OLA1, OPA3, ORC6, ORMDL1,
OS9, OTUB1, OTUD4, P2RY11, PABPN1, PAFAH1B2, PAK1IP1, PAK4, PANK4, PAQR4, PAQR5, PARD6B, PARG, PARP1, PARP4, PARP6, PAWR, PBLD, PBX2, PBXIP1, PCBD1, PCBP2, PCBP4, PCDH7, PCGF2,
PCID2, PDAP1, PDCD10, PDCD11, PDCD7, PDCL, PDE4D, PDE5A, PDE7A, PDIA3, PDIK1L, PDK1, PDP2, PDXK, PECR, PELO, PER1, PERP, PES1, PEX6, PFDN1, PFDN5, PFKFB2, PFKM, PGP,
PGRMC1, PHC2, PHF10, PHF19, PHF23, PHLDA3, PHLDB2, PHTF2, PIAS1, PIAS2, PIAS3, PIGA, PIGK, PIGL, PIGW, PIK3C2A, PIK3CD, PIM2, PIP5K1A, PISD, PITHD1, PKHD1L1, PKM, PKNOX1, PLEKHA2,
PLEKHB2, PLEKHF2, PLEKHO2, PLGRKT, PLK1, PLOD3, PLPP2, PLSCR3, PNPO, PODXL2, POFUT1, POGLUT1, POLE4, POLH, POLK, POLQ, POLR1A, POLR1C, POLR1D, POLR1H, POLR2D, POLR2F, POLR3H, POM121, POMGNT1,
POMGNT2, PON2, POP5, POPDC2, POU2F2, PPARA, PPARGC1B, PPCS, PPIF, PPIL4, PPP1R14A, PPP1R14B, PPP1R18, PPP1R2, PPP1R37, PPP1R3B, PPP1R8, PPP2R3A, PPP2R5D, PPP3R1, PPRC1, PRAME, PRCC, PRDM11, PRDX3,
PRKAA1, PRKAG1, PRKAR1A, PRKAR1B, PROCR, PRPF3, PRPF39, PRR14, PRR16, PRR5-ARHGAP8, PRSS23, PRSS53, PRUNE1, PSD4, PSMA4, PSMC2, PSMD12, PSMD6, PSMD7, PSMG4, PSPC1, PTK7, PTN, PTPA, PTPN13,
PTPN14, PTPN18, PTPRC, PTPRS, PTTG1, PUF60, PUM3, PUS7, PVR, PYCR1, QSOX1, R3HCC1, RAB11A, RAB11FIP2, RAB14, RAB17, RAB27B, RAB2B, RAB30, RAB3B, RAB3IL1, RABGAP1L, RABL3, RAC3, RACK1,
RAD54B, RAD54L2, RAE1, RALBP1, RALGAPA1, RAMAC, RAPGEF1, RAPH1, RASA3, RAVER2, RBAK, RBBP5, RBIS, RBL1, RBM12B, RBM15, RBM17, RBM19, RBM25, RBM47, RBM8A, RBMXL1, RBPJ, RCSD1, RDH11,
REEP2, RELB, RELL1, RELT, RERE, REST, RETREG2, RFWD3, RFX5, RGL3, RGS10, RGS2, RIOK2, RIPOR1, RNASE4, RNASEH1, RNF111, RNF123, RNF26, RNF38, RNF4, RPL15, RPL24, RPL27A, RPL28,
RPL29, RPL34, RPLP2, RPN1, RPS19BP1, RPS20, RPS4X, RPTOR, RPUSD2, RRAGA, RRAGC, RRP8, RTEL1, RTKN, RTN4, RTN4RL2, RUNX2, RUSF1, S100A10, S100A11, S100A16, S100A4, S1PR1, S1PR2, SACK1G,
SACS, SAMD14, SAP18, SAP30BP, SAP30L, SARAF, SAYSD1, SBK1, SBNO2, SC5D, SCAF1, SCARA3, SCLY, SCNN1A, SCRIB, SCYL3, SDC1, SDC3, SDF2, SDHAF2, SDHD, SEC22A, SEL1L3, SELENOI, SELENOT,
SEMA4A, SEMA6D, SENP2, SENP6, SEPTIN11, SEPTIN8, SERTAD2, SETD1A, SETD4, SETD7, SF1, SF3B5, SFXN4, SFXN5, SGMS1, SGMS2, SGO2, SGPL1, SHANK3, SHCBP1, SHKBP1, SIGMAR1, SIN3B, SIPA1, SIPA1L3,
SIRPA, SLC16A5, SLC22A23, SLC25A39, SLC25A44, SLC27A4, SLC29A2, SLC2A3, SLC30A6, SLC35A1, SLC35A2, SLC35A4, SLC35E4, SLC35F6, SLC38A7, SLC39A1, SLC4A3, SLC52A2, SLC6A6, SLC7A1, SMC1A, SMDT1, SMIM19, SMIM7, SMUG1,
SNIP1, SNRPB2, SNRPN, SNW1, SNX1, SNX8, SNX9, SOCS1, SOCS3, SOD2, SOS1, SP3, SP6, SPATA2, SPCS3, SPEG, SPINDOC, SPINT2, SPRING1, SPSB3, SPTBN4, SPTY2D1, SRPRB, SRSF1, SRSF3,
SRSF5, SRSF6, SSR1, SSR3, STAG2, STAM2, STARD3, STAT5A, STC2, STEAP3, STIMATE, STK35, STMN3, STOM, STON2, STRN3, STT3A, STX11, STX3, STXBP1, STYXL1, SUB1, SUFU, SUPT20H, SUPT5H,
SUPT6H, SUSD2, SYAP1, SYCP2L, SYNGR1, SZT2, TAB2, TAB3, TAF2, TAF6, TAF7, TAF8, TAF9, TAGLN2, TAPBP, TATDN1, TATDN2, TBC1D10B, TBC1D12, TBC1D2, TBC1D22A, TBCD, TBL3, TBPL1, TCEAL8,
TCOF1, TEAD2, TEF, TENT5A, TERF2, TERF2IP, TET1, TET2, TEX261, TFIP11, TFRC, TGFA, THOC3, TICAM1, TICRR, TIMELESS, TIMM9, TLE3, TLX3, TM2D3, TM9SF3, TMBIM4, TMCC1, TMED2, TMEM109,
TMEM138, TMEM161B, TMEM185B, TMEM192, TMEM203, TMEM222, TMEM230, TMEM250, TMEM35B, TMEM41A, TMEM60, TMEM63B, TMEM64, TMEM68, TMEM9B, TMPRSS2, TMSB10, TMX2, TNF, TNFSF13B, TNK2, TNKS, TNRC6A, TOB2, TOLLIP,
TOMM6, TONSL, TOX4, TPBG, TPD52, TPRG1L, TRAF5, TRIB3, TRIM11, TRIM14, TRIM25, TRIM28, TRIM4, TROAP, TSC22D4, TSFM, TSG101, TSN, TSPAN1, TSPAN15, TSPAN6, TSSC4, TTI2, TUBA1C, TUBD1,
TUBGCP3, TWNK, TXLNG, TXNL4A, UBB, UBE2C, UBE2D3, UBE2E1, UBE2G2, UBE2J1, UBE2L3, UBIAD1, UBN1, UBTF, UCK2, UGT8, UMAD1, UNC119B, UNC13B, UNC50, UNG, UNK, UPF2, UQCC6, UQCR11,
UQCRC1, URB1, UROS, USO1, USP1, USP19, USP21, USP3, USP39, USP42, UTP23, UTP3, UTP4, VCF1, VCL, VDR, VGLL4, VPS45, VPS72, VRK3, VTI1B, WBP2, WDCP, WDR33, WDR48,
WDR74, WDR82, WNT3, WRAP53, XDH, XTBD1, YBX1, YME1L1, YY1AP1, ZBED1, ZBTB22, ZBTB24, ZBTB25, ZBTB39, ZBTB7B, ZC3H14, ZC3H18, ZC3H3, ZC3H7B, ZCCHC2, ZDHHC3, ZEB1, ZER1, ZFAND1, ZFC3H1,
ZFP62, ZFYVE1, ZKSCAN1, ZKSCAN4, ZMAT3, ZNF117, ZNF12, ZNF121, ZNF175, ZNF2, ZNF200, ZNF217, ZNF219, ZNF25, ZNF253, ZNF254, ZNF257, ZNF267, ZNF268, ZNF3, ZNF304, ZNF318, ZNF345, ZNF367, ZNF384,
ZNF398, ZNF41, ZNF426, ZNF429, ZNF43, ZNF430, ZNF431, ZNF444, ZNF473, ZNF486, ZNF493, ZNF507, ZNF518A, ZNF544, ZNF552, ZNF557, ZNF560, ZNF561, ZNF570, ZNF585B, ZNF595, ZNF628, ZNF646, ZNF649, ZNF670,
ZNF675, ZNF676, ZNF678, ZNF680, ZNF682, ZNF7, ZNF714, ZNF724, ZNF726, ZNF737, ZNF74, ZNF770, ZNF776, ZNF823, ZNF85, ZNF891, ZNF91, ZNF93, ZNF98, ZNFX1, ZNRD2, ZSCAN22, ZSWIM5

Targets supported by PAR-CLIP, qCLASH (136):
- ABCC1 (ATP binding cassette subfamily C member 1 (ABCC1 blood group))
- ABCF1 (ATP binding cassette subfamily F member 1)
- AMOTL2 (angiomotin like 2)
- AP1M2 (adaptor related protein complex 1 subunit mu 2)
- ARHGAP17 (Rho GTPase activating protein 17)
- ASB6 (ankyrin repeat and SOCS box containing 6)
- ATF6 (activating transcription factor 6)
- ATP1B1 (ATPase Na+/K+ transporting subunit beta 1)
- ATP5F1B (ATP synthase F1 subunit beta)
- BCL2L11 (BCL2 like 11)
- BIRC5 (baculoviral IAP repeat containing 5)
- BPTF (bromodomain PHD finger transcription factor)
- BRAF (B-Raf proto-oncogene, serine/threonine kinase)
- BRPF3 (bromodomain and PHD finger containing 3)
- CDC34 (cell division cycle 34, ubiquitin conjugating enzyme)
- CIAO2B (cytosolic iron-sulfur assembly component 2B)
- CLSTN1 (calsyntenin 1)
- CNN2 (calponin 2)
- COL6A1 (collagen type VI alpha 1 chain)
- CREB3L2 (cAMP responsive element binding protein 3 like 2)
- CYTH1 (cytohesin 1)
- DENND1A (DENN domain containing 1A)
- DNAJC30 (DnaJ heat shock protein family (Hsp40) member C30)
- DOLPP1 (dolichyldiphosphatase 1)
- DTL (denticleless E3 ubiquitin protein ligase adapter)
- DYNLL2 (dynein light chain LC8-type 2)
- EGR1 (early growth response 1)
- EIF1 (eukaryotic translation initiation factor 1)
- EIF1AD (eukaryotic translation initiation factor 1A domain containing)
- EIF3L (eukaryotic translation initiation factor 3 subunit L)
- EIF5A (eukaryotic translation initiation factor 5A)
- ENSG00000254692
- ERF (ETS2 repressor factor)
- EWSR1 (EWS RNA binding protein 1)
- FAM193A (family with sequence similarity 193 member A)
- FAU (FAU ubiquitin like and ribosomal protein S30 fusion)
- FBRSL1 (fibrosin like 1)
- FCHSD1 (FCH and double SH3 domains 1)
- FGF19 (fibroblast growth factor 19)
- FHOD3 (formin homology 2 domain containing 3)
- FLNC (filamin C)
- FLOT2 (flotillin 2)
- FOSL1 (FOS like 1, AP-1 transcription factor subunit)
- FOXD1 (forkhead box D1)
- FRK (fyn related Src family tyrosine kinase)
- FRMD8 (FERM domain containing 8)
- FTH1 (ferritin heavy chain 1)
- GLG1 (golgi glycoprotein 1)
- GNAI3 (G protein subunit alpha i3)
- GTSE1 (G2 and S-phase expressed 1)
- HEG1 (heart development protein with EGF like domains 1)
- HNRNPDL (heterogeneous nuclear ribonucleoprotein D like)
- HSP90AA1 (heat shock protein 90 alpha family class A member 1)
- HSPA9 (heat shock protein family A (Hsp70) member 9)
- HSPG2 (heparan sulfate proteoglycan 2)
- JPT2 (Jupiter microtubule associated homolog 2)
- JUN (Jun proto-oncogene, AP-1 transcription factor subunit)
- KDM6A (lysine demethylase 6A)
- KLC2 (kinesin light chain 2)
- KLF4 (KLF transcription factor 4)
- LETM1 (leucine zipper and EF-hand containing transmembrane protein 1)
- LMF2 (lipase maturation factor 2)
- LRCH1 (leucine rich repeats and calponin homology domain containing 1)
- MAPKAPK2 (MAPK activated protein kinase 2)
- MARK2 (microtubule affinity regulating kinase 2)
- MATCAP2 (microtubule associated tyrosine carboxypeptidase 2)
- MDM2 (MDM2 proto-oncogene)
- MEAF6 (MYST/Esa1 associated factor 6)
- METRNL (meteorin like, glial cell differentiation regulator)
- MINK1 (misshapen like kinase 1)
- MKNK2 (MAPK interacting serine/threonine kinase 2)
- MLXIP (MLX interacting protein)
- MOV10 (Mov10 RNA helicase)
- MRPS27 (mitochondrial ribosomal protein S27)
- MRPS9 (mitochondrial ribosomal protein S9)
- MT-ATP6 (mitochondrially encoded ATP synthase 6)
- MT-CO1 (mitochondrially encoded cytochrome c oxidase I)
- MT-CYB (mitochondrially encoded cytochrome b)
- MT-ND5 (mitochondrially encoded NADH dehydrogenase 5)
- MTCH1 (mitochondrial carrier 1)
- MTF1 (metal regulatory transcription factor 1)
- NANS (N-acetylneuraminate synthase)
- NEO1 (neogenin 1)
- NFATC2IP (nuclear factor of activated T cells 2 interacting protein)
- NPM3 (nucleophosmin/nucleoplasmin 3)
- PEF1 (penta-EF-hand domain containing 1)
- PITPNA (phosphatidylinositol transfer protein alpha)
- PLCD3 (phospholipase C delta 3)
- PLEC (plectin)
- POLE2 (DNA polymerase epsilon 2, accessory subunit)
- PPM1G (protein phosphatase, Mg2+/Mn2+ dependent 1G)
- PRR12 (proline rich 12)
- PSMB7 (proteasome 20S subunit beta 7)
- PTBP1 (polypyrimidine tract binding protein 1)
- PTPN23 (protein tyrosine phosphatase non-receptor type 23)
- PTTG1IP (PTTG1 interacting protein)
- RBCK1 (RANBP2-type and C3HC4-type zinc finger containing 1)
- RIOK3 (RIO kinase 3)
- RNMT (RNA guanine-7 methyltransferase)
- RNPEP (arginyl aminopeptidase)
- RPN2 (ribophorin II)
- SESN2 (sestrin 2)
- SHPK (sedoheptulokinase)
- SIX1 (SIX homeobox 1)
- SLC25A38 (solute carrier family 25 member 38)
- SLC9A3 (solute carrier family 9 member A3)
- SMARCA5 (SNF2 related chromatin remodeling ATPase 5)
- SMCR8 (SMCR8-C9orf72 complex subunit)
- SMYD5 (SMYD family member 5)
- SNRPB (small nuclear ribonucleoprotein polypeptides B and B1)
- SNRPF (small nuclear ribonucleoprotein polypeptide F)
- SOX4 (SRY-box transcription factor 4)
- SSH1 (slingshot protein phosphatase 1)
- TCF7L1 (transcription factor 7 like 1)
- TGFBR2 (transforming growth factor beta receptor 2)
- THAP1 (THAP domain containing 1)
- TIMM50 (translocase of inner mitochondrial membrane 50)
- TIMP2 (TIMP metallopeptidase inhibitor 2)
- TLCD5 (TLC domain containing 5)
- TLE5 (TLE family member 5, transcriptional modulator)
- TMEM178B (transmembrane protein 178B)
- TMEM201 (transmembrane protein 201)
- TMEM259 (transmembrane protein 259)
- TMEM54 (transmembrane protein 54)
- U2AF2 (U2 small nuclear RNA auxiliary factor 2)
- VAPB (VAMP associated protein B and C)
- VPS26B (VPS26 retromer complex component B)
- VPS53 (VPS53 subunit of GARP complex)
- WDR77 (WD repeat domain 77)
- XAB2 (XPA binding protein 2)
- XPNPEP3 (X-prolyl aminopeptidase 3)
- ZNF282 (zinc finger protein 282)
- ZNF385A (zinc finger protein 385A)
- ZNF503 (zinc finger protein 503)
- ZNF703 (zinc finger protein 703)
- ZNF708 (zinc finger protein 708)

Targets supported by qCLASH (349):
H3C7 MTCH2 MED24 E2F5 ALDH7A1 RALGAPA2 NT5E PPP1CC ERCC3 MCM2 TMEM256-PLSCR3 FSCN1 GOLM2 H1-0 MED10 DIMT1 PIP5K1C NTSR1 AGO4 SLC61A1 HMOX1 EVC SLC25A6 MT-CO2 NUAK2
TPI1 LOC112694756 ENSG00000286001 SSU72L6 DCP1B DNAJB12 INAFM2 IKBKB PCDH20 E2F1 SECISBP2 ZNF740 RYK PSMD8 ZFPM1 TRAPPC10 PELI2 RCN1 ADAMTS7 HIC1 URI1 ZNF827 PCBP1 MT-ND2 CDC42BPG
PSAT1 PMPCA RPL37 SHROOM4 CDH3 SYNPO2L GPALPP1 CHAC1 NOP53 HMGN2 SKA1 IER3 SLC4A1AP MT-ATP8 ARIH1 NUP210 H2AC19 GATD1 ALDH9A1 TRIOBP UQCRFS1 FAF1 MT-ND3 NUP85 KLF10
CNNM2 WDR46 TMEM87B TOR3A AP3D1 ENSG00000285238 PTCD3 UBE2R2 SLC2A10 GOLGA6L9 RSPO3 TRMT6 RNF7 PEX19 DAD1 BRD7 RPS27 RTL8B RPL23A USPL1 TTC9C MT-CO3 MTMR8 H2AC6 AC132217.2
LIMD2 CEACAM6 NUMBL HYOU1 MB21D2 DNM1 LSM14A CDK9 NCBP1 PLLP AFF2 CTSC RPL41 MAP2K3 PRPF19 PITX1 H1-4 H2AC18 KPNA4 ITGB4 HEATR3 ACTN4 FAM89A TNFRSF10B CCNYL1
RPS2 F8A2 SLC49A4 DTWD2 SUMO2 DPP9 RHPN2 TNFSF9 DECR2 TIMCC TNIK SLC35B1 IGF2BP2 PCCA SERPINE1 RIC8B CTBS LYZ SLC9C2 RPS17 KCTD9 PHF5A CBX4 EIF3CL DCBLD1
MUC3A DAB2IP LYPLA1 WIZ C11orf68 GTF3C6 SPMAP2L DTX3L TMEM160 ATAD5 RBMXL2 NIBAN2 ENSG00000261915 BMP5 PCSK9 RTRAF ALG3 CHRAC1 CORO1B PPIAL4G GPX2 MIER2 LPCAT3 GNG5 GSK3A
ATRN RPL14 FAM50A CYP20A1 H2AC13 RBBP9 LRRC14 VTI1A NECTIN2 CRTAM ENSG00000250644 FOXE1 ZNF174 CXCL16 MMACHC RNF115 LMCD1 CHPF B4GALNT2 PTCH2 SCAF4 RGS14 CHMP4A ATP9B POF1B
KCTD13 COQ9 GK5 NHP2 TMT1B RPL18A RPS6KA1 HES6 NRAS FBXL14 VSIR DNTTIP1 OTUB2 RECK ANO9 WNT2B NOC3L GPN2 ENSG00000268400 PEX11B ITM2B PGS1 TOR4A NXT2 LSM4
PIP4K2C SELENOW MUC13 ALG10B PSMB2 NPEPPS INTS4 CD46 SEMA4C HSDL2 ZNRF1 PROSER3 FBXO22 KLK10 MARCKSL1 ANKRD26 PPP1R14C TTC8 ALAS1 KATNIP DOCK2 ABTB2 GPAA1 DGKD EMC8
NOMO1 RTL8C ARHGEF11 HDGFL1 MRPL34 RPL8 NTM LRRK1 TMX1 DDOST MAP2K5 HSD17B10 PNPLA6 PARD3 ZSWIM4 VCP UBP1 ITGB5 RPL13 SRP72 SLC3A2 PGAP6 ABHD10 PYGO2 DDX52
RBBP4 WDR45B H1-1 MST1R SH3BGRL3 MT-ND1 FAM107B RPS23 RPS28 DCAF10 AMOTL1 CRNKL1 NOL4L DNM2 GAPDH VAT1L NOM1 HOXB9 GOSR1 TM4SF18 RPS25 BNC2 NEB RPS6KB2 H4C15
IL17RC PPIL1 JKAMP RPP25 SLC1A5 SRGAP2 COQ5 LRRC59 ENSG00000198211 PUSL1 TM9SF4 H4C5 EEF1G SRMS CTC1 RIN3 NHSL3 SEMA7A ZNF99 RNF228 MAP2K7 NEIL3 EREG ZDHHC24 ITM2C
PLA2R1 SPPL2A DAPK1 PRKAG2 ITGB3 H2BC12 CEP95 ATP6V1F SELENOS SCN1B MUL1 H1-2 TUBA4B MCM4 NINJ1 PRSS8 PRDX5 LRIG1 WWOX PHLDA1 NDOR1 ARHGAP42 BX664615.2 MAPK3

microRNA: hsa-miR-320a-3p
